Organism: Homo sapiens
Source: Enrichr library Rummagene transcription factors
Set type: gene sets mined from supplementary tables of open-access papers
Resource: https://rummagene.com/

Genes (596):
ABCB4, ABCD4, ABCG1, ABCG2, ABRAXAS1, ACBD7, ACER2, ACOT11, ACSL4, ADAMTS13, ADAT1, ADCYAP1, AGAP1, AJAP1, AKAP12, AKAP14, AKIRIN1, ALG11, ALOX12B, ALOX5, ALPG, ALPI, ALPP, ANGPTL1, ANKHD1,
ANKHD1-EIF4EBP3, ANKRD29, ANO7, ANXA2R, ANXA9, APBA2, APOD, ARHGAP27, ARHGEF28, ARID4B, ASIC5, ASXL3, ATP13A5, B3GALT2, BCL11A, BCL2, BDNF, BIN1, BIRC3, BLZF1, CABP1, CACHD1, CACNA1G, CALB1, CALD1,
CATSPER2, CBFA2T2, CC2D2B, CCL26, CCM2L, CD34, CD48, CD74, CD96, CDC42, CDH18, CDH26, CDKN2A, CDKN2B, CEACAM1, CEACAM20, CEACAM5, CEACAM6, CEACAM7, CER1, CFAP57, CFAP74, CGB1, CGB2, CGB3,
CGB5, CGB7, CGB8, CHRM1, CHRNA5, CKMT1A, CKMT1B, CLDN1, CLDN2, CLRN1, CNTN3, CNTN4, COL1A2, COP1, CPVL, CRABP1, CRB1, CRCP, CREB1, CRISP1, CRISP2, CRISPLD2, CRYGC, CSF2RA, CST9,
CST9L, CST9LP1, CTAGE1, CTAGE15, CTAGE4, CTAGE6, CTAGE8, CTAGE9, CYLC2, CYP4F3, DCSTAMP, DDX25, DDX51, DDX60, DEAF1, DEGS2, DENND2A, DEPDC1, DGKA, DHRS3, DHRS7C, DMC1, DNAAF9, DOCK8, DOK2,
DONSON, DRD4, DUSP19, DZIP3, EID2B, EMP1, ENPP2, ENPP6, ENTPD4, EPAS1, EPHA10, ERCC8, ERGIC1, ETV5, EVC2, EXO5, F13B, F9, FAM151A, FAM181B, FAM47A, FAM47B, FAM47C, FAM47DP, FAM90A1,
FAM90A10, FAM90A12, FAM90A13, FAM90A14, FAM90A15, FAM90A16, FAM90A17, FAM90A18, FAM90A19, FAM90A20, FAM90A22, FAM90A23, FAM90A24, FAM90A26, FAM90A27P, FAM90A2P, FAM90A5, FAM90A7, FAM90A8, FAM90A9, FAR2, FBF1, FBXO7, FBXW10, FBXW10B,
FGD3, FGF19, FGF21, FKBP14, FLT3, FNDC11, FREM1, FRMD7, FRRS1L, GABARAPL1, GABARAPL3, GABBR1, GABBR2, GABRB2, GABRB3, GALNT10, GBP1, GBP2, GBP3, GC, GCNT7, GCOM1, GLIS3, GLRX, GLYAT,
GPC4, GPER1, GPNMB, GPR153, GPR173, GPR34, GPR68, GPX5, GRB14, GREB1, GRHL3, GRID1, GRIP2, GRIPAP1, GRPR, GSTA1, GSTA2, GSTA3, GSTA5, GUCY1A1, GZMA, HEMGN, HEY2, HJV, HMGA2,
HMGB4, HMOX2, HNRNPAB, HNRNPU, HOPX, HOXA7, HSD17B7, HSD3B1, HSD3B2, HTATSF1, HYPK, ICAM4, IFIT1, IFIT1B, IFIT2, IFIT3, IFNA1, IFNA10, IFNA13, IFNA14, IFNA16, IFNA17, IFNA2, IFNA21, IFNA4,
IFNA5, IFNA6, IFNA7, IFNA8, IGF2, IGFBP4, IL15, IL18BP, IL1RN, IL21R, IL33R, ING1, INKA2, INSYN1, ISG15, ITPRIPL2, JHY, KCNA6, KCNE2, KCNH6, KCNMB1, KCNQ4, KCTD16, KIAA0408, KIF21B,
KIF26B, KIF2B, KLHDC2, KLHL28, KLHL5, KLRC2, KLRC4, KRABD5, KRAS, KRT80, KRT86, KRTAP3-1, KRTAP3-3, L1CAM, LANCL3, LAPTM5, LARP6, LCE1B, LCE1C, LCE1E, LCK, LDLRAD3, LEP, LHB, LIN28B,
LMO2, LMOD3, LRRFIP1, LRRN2, LRRN4CL, MACF1, MAGEA10, MAGEA11, MAGEA3, MAGEA4, MAGEA6, MAGEA8, MAGEA9, MAGEA9B, MAK, MAMDC2, MAML2, MAPK8, MAPK8IP2, MATN4, MAX, MB, MCMDC2, MDK, MEIS2,
MEN1, MFAP2, MFAP3L, MGLL, MIA2, MIGA1, MINDY1, MIPEP, MMD, MSRB3, MTURN, MYADM, MYD88, MYZAP, N4BP2, NDST4, NEU4, NIPAL1, NKAIN4, NKX2-6, NLRP12, NLRP5, NOX4, NPR2, NR4A1,
NRG1, NSG2, NUMA1, NUP98, OAS1, OAS2, OAS3, OASL, OBP2A, OBP2B, OBSCN, ODAPH, OLAH, OR10Q1, OR10Z1, OR13G1, OR13J1, OR1N2, OR1S1, OR1S2, OR4C3, OR5AC1, OR5M3, OR9G1, OSBPL7,
OSBPL9, OTOP1, OTULINL, PARP9, PAX2, PCDHA3, PCDHGA1, PCDHGA10, PCDHGA4, PCDHGB7, PDCD4, PDE5A, PDLIM1, PFKFB2, PGA3, PGA4, PGA5, PGLYRP4, PHLDA2, PIK3R1, PLAC8, PLAG1, PLD2, PLIN5, PLS3,
PLSCR1, PNCK, POFUT1, POLD3, POLR2M, POPDC1, POT1, POU4F2, PPA2, PPEF1, PPM1K, PPP4R4, PRELID3B, PRKAA2, PRKAR1A, PRPF40B, PRSS16, PRSS23, PSG1, PSG3, PSG4, PSG6, PSG7, PSG8, PSG9,
PTBP2, PTER, PTP4A2, PTPN2, PTPN22, QPCT, QPRT, QRFPR, RAB3A, RAD17, RAD51AP2, RAI14, RAMP3, RAP2B, RCN2, REG3G, RFPL4B, RFX6, RGS3, RGS8, RHOXF1, RIBC1, RNASEH2C, RNF6, ROBO2,
RPS6KA2, RRM2, RSPH10B, RSPH10B2, RTN4, S100A14, SAMD4A, SAXO1, SCG3, SCN1B, SCN3B, SCRT1, SDCBP2, SDF2, SELE, SELENBP1, SELL, SEMA4G, SEMA5A, SENP6, SERAC1, SERHL, SERHL2, SF3B3, SHF,
SHROOM4, SIK1, SIRPA, SLAIN2, SLC10A4, SLC11A1, SLC22A3, SLC25A51, SLC25A52, SLC2A12, SLC31A2, SLC32A1, SLC45A3, SLC4A4, SLC5A10, SLC6A14, SLC9A9, SLIT1, SMAD3, SNAI2, SOCS7, SOX2, SP5, SP8, SPACA5,
SPACA5B, SPARCL1, SPATA31A1, SPATA31A3, SPATA31A5, SPATA31A6, SPATA31A7, SPATA31C1, SPATA31C2, SPATA31E1, SPG21, SPRED3, SPRR3, SPTB, SPTLC1, SSTR2, SSX1, SSX2, SSX2B, SSX3, SSX4, SSX4B, SSX5, SSX6P, SSX7,
SSX8P, SSX9P, ST3GAL2, STRIP2, SUPT20H, SYNC, TAF6, TAOK3, TASL, TBC1D32, TCAF2, TCAF2C, TDP1, TEX15, TFCP2, TGFB2, TGIF1, TIMP2, TLR2, TMEM140, TMEM158, TMEM17, TMEM220, TMEM267, TMPRSS2,
TNC, TNFSF14, TPD52L1, TRIM13, TRIM40, TRIM54, TRIM58, TRIML2, TSPAN15, TSPAN32, TTC9, TTF1, TTYH1, UBE2C, UBE2D3, UBQLN3, ULBP1, ULBP2, ULBP3, UPK3A, UPP2, USP44, USP46, USP49, VARS1,
VAV3, VPS13D, VSIG8, WASHC2A, WASHC2C, WDR1, WDR47, WFDC2, WNT9A, WSCD2, YRDC, ZBED3, ZHX1, ZKSCAN5, ZMYM6, ZNF394, ZNF503, ZNF575, ZNF618, ZNF831, ZPBP2

Gene list: PMC4773428-ncomms10751-s5.xlsx-S Table 4-Supplementary Data 4 RUNX1 Responsive Genes In The Presence And Absence Of Estradiol E2 In MCF7 Cells FC 1 5 P 0 05 RUNX1
Study: PMC4773428
